Organism: Homo sapiens
Source: Harmonizome dataset GeneSigDB Published Gene Signatures
Set type: PubMedID
Association: gene-PubMedID associations by PubMedID of publication reporting gene signature
Measurement: association by data aggregation

Genes (20):
- CST6 (cystatin E/M)
- CXCL1 (C-X-C motif chemokine ligand 1)
- TM4SF1 (transmembrane 4 L six family member 1)
- AHNAK2 (AHNAK nucleoprotein 2)
- EPS8 (EGFR pathway substrate 8, signaling adaptor)
- EFNB2 (ephrin B2)
- AGR2 (anterior gradient 2, protein disulphide isomerase family member)
- CDH1 (cadherin 1)
- NNMT (nicotinamide N-methyltransferase)
- VCAN (versican)
- FN1 (fibronectin 1)
- JUP (junction plakoglobin)
- MEST (mesoderm specific transcript)
- CLU (clusterin)
- SERPINE1 (serpin family E member 1)
- EFEMP1 (EGF-like fibulin extracellular matrix protein 1)
- MSN (moesin)
- AKR1C2 (aldo-keto reductase family 1 member C2)
- MT1E (metallothionein 1E)
- RAB31 (RAB31, member RAS oncogene family)

Gene list: 18724390-Table3
Study: PMID:18724390
Link: http://genesigdb.org/genesigdb/signaturedetail.jsp?signatureId=18724390-Table3
